# decreased macrophage cell number

Organism: Rattus norvegicus
Source: Rat Genome Database, Mammalian Phenotype annotations

fewer than the normal numbers of macrophages

Genes whose perturbation gives this phenotype (2):
- Csf1r (colony stimulating factor 1 receptor): PMID:30249809
- Il1rl2 (interleukin 1 receptor-like 2): PMID:32048631

Identifier: MP:0003884
Synonyms: decreased macrophage count; reduced macrophage cell number; reduced macrophage count
Parent terms: is a decreased leukocyte cell number; is a abnormal macrophage cell number
Child terms with annotated genes: decreased osteoclast cell number (1)
